# von Hippel-Lindau disease

Organism: Rattus norvegicus
Source: Rat Genome Database disease ontology annotations
Evidence codes: ISO sequence orthology; ISS sequence or structural similarity

An autosomal dominant disorder caused by mutations in a tumor suppressor gene. This syndrome is characterized by abnormal growth of small blood vessels leading to a host of neoplasms. They include HEMANGIOBLASTOMA in the RETINA; CEREBELLUM; and SPINAL CORD; PHEOCHROMOCYTOMA; pancreatic tumors; and renal cell carcinoma (see CARCINOMA, RENAL CELL). Common clinical signs include HYPERTENSION and neurological dysfunctions.

Genes annotated directly (7):
- Epas1 (endothelial PAS domain protein 1): ISO PMID:22299048
- Slc18a1 (solute carrier family 18 member A1): ISO PMID:16189177
- Braf (B-Raf proto-oncogene, serine/threonine kinase): ISO from ClinVar PMID:25741868
- Mmp3 (matrix metallopeptidase 3): onset, ISO PMID:19551141
- Ccnd1 (cyclin D1): ISO from CTD; ISO from OMIM
- Cftr (CF transmembrane conductance regulator): ISO from ClinVar PMID:25741868
- Vhl (von Hippel-Lindau tumor suppressor): ISO from OMIM; ISO from ClinVar PMID:10088816; ISO from CTD PMID:11171960; 3 more

Identifier: DOID:14175
Synonyms: angiomatosis retinae; Familial Cerebelloretinal Angiomatosis; familial cerebello retinal angiomatosis; Hippel-Lindau disease; Hippel-Lindau syndrome; Lindau's disease
Parent terms: is a hemangioblastoma; is a Neurocutaneous Syndromes; is a Angiomatosis
